Organism: Homo sapiens
Source: Enrichr library Enrichr Users Contributed Lists 2020
Set type: gene lists contributed by users
Resource: https://maayanlab.cloud/Enrichr

Genes (99):
RFX3 MBD5 SLC6A1 KMT2E MYT1L KCNMA1 TRAF7 TBL1XR1 TLK2 ASH1L SHANK2 TEK SATB1 DYNC1H1 PPP1R9B SHANK3 CTNNB1 NACC1 IRF2BPL GRIN2B CACNA1E NUP155 NSD1 ZMYND8 GNAI1
GFAP TRIP12 MKX PRR12 DEAF1 NCOA1 SIN3A TAOK1 KIAA0232 GABRB2 GIGYF1 TBR1 PHF12 PAX5 SCN2A PTEN SMARCC2 SYNGAP1 CACNA2D3 ELAVL3 HDLBP KMT2C GRIA2 PTK7 DIP2A
UBR1 NR3C2 NRXN1 SETD5 POGZ RAI1 KDM5B PPP2R5D GABRB3 VEZF1 EIF3G DPYSL2 KCNQ3 SPAST AP2S1 CREBBP HECTD4 TM9SF4 PHF2 ASXL3 SCN1A RORB MAP1A ANKRD11 STXBP1
CHD2 ADNP DNMT3A TRIM23 WAC SKI CHD8 TCF4 PPP5C DYRK1A LRRC4C PHF21A BCL11A KDM6B TCF7L2 FOXP2 ANK2 CORO1A LDB1 ARID1B CELF4 MED13L FOXP1 DSCAM

Gene list: Asd 102 Satterstrom Cell
